# myeloid leukocyte

Organism: Danio rerio
Source: FishEnrichr library Phenotype GeneRIF Predicted zscore
Set type: genes predicted for the term from their co-expression with genes already linked to it

Genes (82):
adgrg1, aicda, ak2, aldh8a1, anxa4, aqp1a.1, arl6ip1, blvrb, cap1, casp8, cd164, cebp1, cebpa, csf3a, cxcl11.1, cxcl8a, cxcr2, cxcr4b, dll4, dock5, ednraa, egfl7, enpp1, erg, fgf23,
fgf5, fli1, fli1rs, flt4, gadd45aa, gdnfa, gfi1b, gpr132b, gpr84, havcr1, hmox1a, ifng1r, il4, il6, lmo2, lyn, lyve1b, med12, mmp25b, mmp9, mtf1, myb, npsn, pmaip1, pmm2,
pth1a, pth4, rab1ab, rac2, rap1b, rgs2, runx1, scinlb, selp, slc26a3.1, slc7a7, smad3a, snx5, sox18, sox7, spi1b, stab2, tafazzin, tfec, tfpi2, tgfb1b, tie1, tmem88a, tmsb4x, tnfa,
tnfb, tnfrsf1a, tnni1a, tspan36, urp1, usb1, wasb
